Organism: Homo sapiens
Source: Enrichr library Rummagene signatures
Set type: gene sets mined from supplementary tables of open-access papers
Resource: https://rummagene.com/

Labelled down (38):
ELOVL5, OAT, DEPP1, MFSD2A, ALAS1, RGS16, ELOVL6, TUBB2B, S100A10, CYP2C18, ABCC3, GSTT1, INMT, BCKDHB, SOCS2, SPON2, DECR2, PSMC3IP, NQO2, IMMP2L, MMD2, SULT1C2, ACOT1, AQP8, LRRC24,
ALDH3A2, CYP2B6, PDZK1IP1, A1BG, ATF5, RDH16, ACSS2, PLIN3, G6PC1, ACOT2, AACS, SIGMAR1, CCND1

Gene set: PMC5815852-elife-30842-fig2-data1.xls-down To 60 Mg kg-Unnamed 1
Study: PMC5815852
